auxotrophy (histidine)
Nakaseomyces glabratus CBS 138, Candida Genome Database phenotype annotations

Parent terms: is a auxotrophy

Genes whose perturbation gives this phenotype (1):
- HIS3 (imidazoleglycerol-phosphate dehydratase HIS3): null, haploid, classical genetics PMID:8522176; null, haploid, classical genetics PMID:10049916
